# abnormal lymph circulation

Organism: Mus musculus
Source: Mouse Genome Informatics, Mammalian Phenotype annotations of single-gene genotypes

abnormalities in the flow of the lymph from the tissues into the veins of the circulatory system

Genes whose perturbation gives this phenotype (12):
- Efnb2 (ephrin B2): Efnb2<tm6Kln>/Efnb2<tm6Kln> PMID:15687262; Efnb2<tm5.1Kln>/Efnb2<tm5.1Kln> PMID:15687262
- Flt4 (FMS-like tyrosine kinase 4): Flt4<Chy>/Flt4<+> PMID:11592985; Flt4<tm2Ali>/Flt4<+> PMID:18519586
- Foxc2 (forkhead box C2): Foxc2<tm1Miu>/Foxc2<+> PMID:12719382
- Heg1 (heart development protein with EGF-like domains 1): Heg1<tm1Mlkn>/Heg1<tm1Mlkn> PMID:19151727
- Itga9 (integrin alpha 9): Itga9<tm1Des>/Itga9<tm1Des> PMID:10866676
- Lyve1 (lymphatic vessel endothelial hyaluronan receptor 1): Lyve1<tm1Lhua>/Lyve1<tm1Lhua> PMID:17070806
- Mdfic (MyoD family inhibitor domain containing): Mdfic<em1Nlh>/Mdfic<em2Nlh> PMID:35235341
- Pdpn (podoplanin): Pdpn<tm1Mcws>/Pdpn<tm1Mcws> PMID:12853470
- Ppp1r13b (protein phosphatase 1, regulatory subunit 13B): Ppp1r13b<tm1Suda>/Ppp1r13b<tm1Suda> PMID:18304521
- Prox1 (prospero homeobox 1): Prox1<tm1Gco>/Prox1<+> PMID:10499794
- Tie1 (tyrosine kinase with immunoglobulin-like and EGF-like domains 1): Tie1<tm1Scba>/Tie1<tm1Scba> PMID:20223757
- Vegfc (vascular endothelial growth factor C): Vegfc<tm1Ali>/Vegfc<+> PMID:14634646

Identifier: MP:0003659
Parent terms: is a abnormal blood circulation; is a abnormal lymphatic system physiology
